PMC7261917-Table 10.xlsx-P53 Signaling Pathway-Gene TP53
Homo sapiens, Enrichr library Rummagene transcription factors

Study: PMC7261917
Set type: gene sets mined from supplementary tables of open-access papers
Resource: https://rummagene.com/

Genes (37):
ADGRB1 AIFM2 APAF1 BAX BID CASP8 CCNG1 CCNG2 CD82 COP1 CYCS DDB2 EI24 GORAB GTSE1 IGFBP3 MDM4 PERP PIDD1 PMAIP1 PPM1D RCHY1 RPRM RRM2 RRM2B
SERPINB5 SESN1 SESN2 SESN3 SHISA5 SIVA1 STEAP3 TNFRSF10A TNFRSF10B TNFRSF10C TNFRSF10D ZMAT3
